cellular developmental process
Macaca mulatta, Gene Ontology annotations

A biological process whose specific outcome is the progression of a cell over time from an initial condition to a later condition.

Identifier: GO:0048869
Parent terms: is a cellular process; is a developmental process
Child terms with annotated genes: cell fate specification (40); cell fate determination (4); programmed cell death involved in cell development (1); cell differentiation (1999); cell dedifferentiation (3); cell fate commitment (105); cell development (1233); cell maturation (72)
Aspect: biological process
Further genes annotated only to more specific terms: 2000
Evidence codes: IEA electronic annotation

Genes annotated directly (1):
- PRDM1 (PR/SET domain 1): involved in, IEA
